# Capecitabine Action Pathway

Organism: Mus musculus
Source: PathWhiz, Enrichment Map gene sets
Note: members projected from human orthologs

Genes (5):
Cda, Tyms, Ces1d, Tymp, Slc28a1

Identifier: PW000256
